# protein localization to plasma membrane (GO:0072659)

Organism: Saccharomyces cerevisiae
Source: YeastEnrichr library GO Biological Process 2018
Set type: genes annotated to a Gene Ontology biological process

Genes (24):
ARL1, ARL3, COF1, CSR1, EFR3, ENT4, FHN1, GCS1, GWT1, IMH1, IST2, NCE102, OPY2, PDR17, RIM21, SEC14, SEC18, SEC4, SFH5, SLM1, SLM2, SYS1, VPS74, YPP1
